GO term: crossover junction DNA endonuclease activity
Species: Dictyostelium discoideum
Database: Gene Ontology annotations
Description: Catalysis of the endonucleolytic cleavage at a junction such as a reciprocal single-stranded crossover between two homologous DNA duplexes (Holliday junction).
Identifier: GO:0008821
Synonyms: crossover junction endodeoxyribonuclease activity; crossover junction endoribonuclease activity; endodeoxyribonuclease RUS activity
Parent terms: is a DNA endonuclease activity, producing 3'-phosphomonoesters
Aspect: molecular function
Evidence codes: IBA biological aspect of ancestor; IEA electronic annotation

Genes annotated directly (2):
- DDB_G0284139 (hypothetical protein): enables, IBA
- DDB_G0284507 (hypothetical protein): contributes to, IBA

Genes annotated directly: enables, IEA; IBA (4):
DDB_G0284227, DDB_G0284175, mus81, DDB_G0284387
